basic amino acid transmembrane export from vacuole
Macaca mulatta, Gene Ontology annotations

The directed movement of basic amino acids out of the vacuole, across the vacuolar membrane.

Identifier: GO:0034488
Parent terms: is a amino acid transmembrane export from vacuole; is a vacuolar amino acid transmembrane transport; is a basic amino acid transmembrane transport
Aspect: biological process
Evidence codes: IBA biological aspect of ancestor

Genes annotated directly (3):
- TMEM44 (transmembrane protein 44): involved in, IBA
- SLC66A1 (solute carrier family 66 member 1): involved in, IBA
- SLC66A1L (solute carrier family 66 member 1 like): involved in, IBA
